Organism: Homo sapiens
Source: Harmonizome dataset WikiPathways Pathways 2014
Set type: pathway

Genes (39):
- AAMP (angio associated migratory cell protein)
- ACAP1 (ArfGAP with coiled-coil, ankyrin repeat and PH domains 1)
- AIM2 (absent in melanoma 2)
- CARD6 (caspase recruitment domain family member 6)
- CARD8 (caspase recruitment domain family member 8)
- CARD9 (caspase recruitment domain family member 9)
- CASP1 (caspase 1)
- CASP5 (caspase 5)
- CASP7 (caspase 7)
- CASP8 (caspase 8)
- CASP9 (caspase 9)
- CHUK (component of inhibitor of nuclear factor kappa B kinase complex)
- COPS6 (COP9 signalosome subunit 6)
- DUOX2 (dual oxidase 2)
- ERBIN (erbb2 interacting protein)
- HSP90AA1 (heat shock protein 90 alpha family class A member 1)
- IKBKB (inhibitor of nuclear factor kappa B kinase subunit beta)
- IKBKG (inhibitor of nuclear factor kappa B kinase regulatory subunit gamma)
- IL18 (interleukin 18)
- IL1B (interleukin 1 beta)
- MEFV (MEFV innate immunity regulator, pyrin)
- NFKBIA (NFKB inhibitor alpha)
- NLRC4 (NLR family CARD domain containing 4)
- NLRP1 (NLR family pyrin domain containing 1)
- NLRP10 (NLR family pyrin domain containing 10)
- NLRP12 (NLR family pyrin domain containing 12)
- NLRP2 (NLR family pyrin domain containing 2)
- NLRP3 (NLR family pyrin domain containing 3)
- NLRP4 (NLR family pyrin domain containing 4)
- NLRP7 (NLR family pyrin domain containing 7)
- NOD1 (nucleotide binding oligomerization domain containing 1)
- NOD2 (nucleotide binding oligomerization domain containing 2)
- PRDM1 (PR/SET domain 1)
- PYCARD (PYD and CARD domain containing)
- RAC1 (Rac family small GTPase 1)
- RELA (RELA proto-oncogene, NF-kB subunit)
- RIPK2 (receptor interacting serine/threonine kinase 2)
- SUGT1 (SGT1 assembly cochaperone of MIS12 kinetochore complex)
- XIAP (X-linked inhibitor of apoptosis)

Set: NOD pathway(Homo sapiens)
Link: http://www.wikipathways.org/instance/WP1433_r83527
